GOMF_TRICARBOXYLIC_ACID_TRANSMEMBRANE_TRANSPORTER_ACTIVITY
Homo sapiens, MSigDB 2026.2.Hs, GO molecular function

tricarboxylic acid transmembrane transporter activity

Exact source: GO:0015142

Members (6):
SFXN5, SLC13A2, SLC13A3, SLC13A5, SLC25A1, SLC35G1
